# protein serine/threonine/tyrosine kinase activity

Organism: Schizosaccharomyces pombe
Source: Gene Ontology annotations
Aspect: molecular function
Evidence codes: EXP inferred from experiment; IBA biological aspect of ancestor; IDA direct assay; IEA electronic annotation

Catalysis of the reactions: ATP + a protein serine = ADP + protein serine phosphate; ATP + a protein threonine = ADP + protein threonine phosphate; and ATP + a protein tyrosine = ADP + protein tyrosine phosphate.

Genes annotated directly (7):
- cdr1 (serine/threonine protein kinase (NIM1 family) Cdr1/Nim1): enables, IDA (has input cdr1) PMID:7681363
- fin1 (NIMA-like serine/threonine protein kinase Fin1): enables, EXP (occurs in old mitotic spindle pole body; part of negative regulation of septation initiation signaling) PMID:15132994
- gsk3 (serine/threonine protein kinase Gsk3): enables, IDA PMID:8524294; IBA
- gsk31 (serine/threonine protein kinase Gsk31): enables, IBA
- lkh1 (dual-specificity): enables, IEA
- mph1 (dual-specificity protein kinase Mph1): enables, IEA; IBA
- pom1 (DYRK family cell polarity protein kinase Pom1): enables, IEA

Further genes annotated to more specific terms (4):
- wis1 (mitogen-activated protein kinase kinase Wis1)
- byr1 (MAP kinase kinase Byr1)
- wis4 (MAP kinase kinase kinase Wis4)
- pek1 (MAP kinase kinase Pek1)

Identifier: GO:0004712
Synonyms: dual-specificity kinase activity; dual-specificity protein kinase
Parent terms: is a protein kinase activity
Child terms with annotated genes: MAP kinase kinase activity (4)
